Organism: Homo sapiens
Source: Probes & Drugs

Targets (21):
- AURKA (aurora kinase A): inhibitor; biochemical pActivity 5.86; cellular pActivity 9.43
- AURKB (aurora kinase B): inhibitor; biochemical pActivity 9.43; cellular pActivity 6.96; drug target
- AURKC (aurora kinase C): biochemical pActivity 7.77
- CSNK2A2 (casein kinase 2 alpha 2): biochemical pActivity 5.71
- DYRK1A (dual specificity tyrosine phosphorylation regulated kinase 1A): biochemical pActivity 5.77
- EGFR (epidermal growth factor receptor): biochemical pActivity 5.76
- FLT3 (fms related receptor tyrosine kinase 3): biochemical pActivity 7.34
- FYN (FYN proto-oncogene, Src family tyrosine kinase): biochemical pActivity 5.4
- HCK (HCK proto-oncogene, Src family tyrosine kinase): biochemical pActivity 5.54
- KDR (kinase insert domain receptor): biochemical pActivity 6.5
- KIT (KIT proto-oncogene, receptor tyrosine kinase): biochemical pActivity 7.74
- LCK (LCK proto-oncogene, Src family tyrosine kinase): biochemical pActivity 6.0
- LYN (LYN proto-oncogene, Src family tyrosine kinase): biochemical pActivity 5.44
- MAP2K5 (mitogen-activated protein kinase kinase 5): biochemical pActivity 7.09
- MAP4K5 (mitogen-activated protein kinase kinase kinase kinase 5): biochemical pActivity 5.65
- MST1R (macrophage stimulating 1 receptor): biochemical pActivity 5.85
- PDGFRA (platelet derived growth factor receptor alpha): biochemical pActivity 6.71
- PDGFRB (platelet derived growth factor receptor beta): biochemical pActivity 6.5
- RAB6A (RAB6A, member RAS oncogene family): biochemical pActivity 7.48
- RET (ret proto-oncogene): biochemical pActivity 6.8
- RIPK2 (receptor interacting serine/threonine kinase 2): biochemical pActivity 5.73

Compound: barasertib
